PD231829
Homo sapiens, Probes & Drugs

Targets (6):
- ALDH1A1 (aldehyde dehydrogenase 1 family member A1): biochemical pActivity 5.5
- CYP2C19 (cytochrome P450 family 2 subfamily C member 19): biochemical pActivity 5.5
- CYP2C9 (cytochrome P450 family 2 subfamily C member 9): biochemical pActivity 5.15
- CYP3A4 (cytochrome P450 family 3 subfamily A member 4): biochemical pActivity 4.95
- FTL (ferritin light chain): biochemical pActivity 4.45
- NPSR1 (neuropeptide S receptor 1): biochemical pActivity 5.0
